ZNF559 (zinc finger protein 559)
Homo sapiens, ChEA3 tissue library, hematopoietic

Content: genes co-expressed with the factor in samples of this tissue

Co-expressed genes (300):
HMGN2P26, RP11-146P2.1, METTL15P3, SGO1P2, NDUFA5P9, RPS29P2, TAS2R3, RP11-753B7.2, RP3-391O22.1, RHO, RP11-15K19.2, OR2A7, KRTAP6-3, SOCS7, PSMA6P4, IFNL3P1, BP-21264C1.1, OR13C1P, RP11-432M8.18, ADAM21, DDX11L5, SPECC1L, RP5-1042K10.12, GNL3LP1, PHF24,
COX6A1P3, AC093166.1, VPS26A, IQCB2P, RP11-255E6.5, PPP3R2, RP11-647O20.1, MMP27, RP11-267M23.6, RP11-589F5.4, FAF1, CA5B, HNRNPA1P70, RP11-330L19.2, RP11-85L21.5, ANKRD20A17P, ERCC6L2, VPS35, FEM1B, AC093142.2, ZNF451, MKRN3, HNRNPA1P66, CHRDL2, HINFP,
RPL12P21, TAS2R5, RP11-2G17.1, RP11-555H23.1, RP11-544H14.1, MMP20, FIZ1, HAUS1P1, RPL7P55, RP11-241F15.1, RP11-302F12.1, ADAM21P1, RP3-507I15.1, RP11-75A9.1, RPL7AP8, RP11-465N4.2, RP11-436J20.1, CLDN7, RP11-1174L13.2, DDX11L8, PHB1P3, RP11-62E14.2, RP11-269G24.8, CTD-2325K12.1, HAUS1P2,
CEP57L1, CTA-215D11.4, PEX3, RP11-6C10.1, ALKBH2, RP11-77H9.1, NANOGNBP3, RPL7P4, RP11-49K24.5, PTGES3P3, WDSUB1, HAUS1, YWHAEP1, GAPDHP74, RP11-244F12.1, RAD1, FAM169BP, S100A7A, OR8B5P, OR7E59P, RPS26P31, HSPB1P1, HNRNPA1P51, RP11-302K17.3, RP11-496H15.2,
AC000089.3, FO538757.2, RP11-413E6.11, TRMT10B, ZC3H4, EIF2AK2, TUBGCP4, ISCA2, THAP10, MTHFD2L, RPL7AP30, KCNE4, RP11-829H16.2, PIGF, CTD-2015H6.2, RIC3, TMEM50B, EID2B, RP11-755J8.1, SHPRH, GIMAP2, RP11-673D15.7, RP11-713H12.1, NPPB, HNRNPA1P62,
RARRES2P1, FRMD4B, GABRB3, RPS3AP47, HUS1B, NPIPB15, SYCP1, CRIPTO3, RP11-52B19.8, ZNF766, CLCC1, VN1R32P, TARS2P1, RP1-181J22.1, RP5-827A12.2, SLC25A16, RPL7P51, BUB1P1, SLC29A4, TSPYL3, HMGB1P9, AC073987.2, TXK, CTD-3141N22.1, RP11-632C17__A.1,
CEP57L1P1, ZNF84, AC010731.6, ZNF721, RP11-57C13.5, RNF19BPX, TMEM239, GLB1L3, CTD-2538G9.3, C2orf92, HOMER2, MTND4P30, FMC1, AC000095.9, RPL21P66, KCNH8, DRAXIN, TXNL1, HIKESHI, POLH, MRO, RP11-672A2.7, RP1-292B18.1, KB-1433G4.1, RP11-307O1.1,
CRBN, SLC11A2, PPIEL, RP11-503N18.5, ZNF843, LBHD1, COMMD8, USHBP1, FBXO27, RP13-198D9.4, HSPD1P1, RPL23AP49, AC115617.2, AC108059.1, RP11-342F17.1, RP11-372E1.1, UGT8, DEFB115, ALG1L10P, PCDHA9, RPL7AP6, ERGIC2, RPL7P44, RP11-407P2.1, SGPP2,
ARHGEF39, SLC6A4, ZNF880, RP11-366M4.17, RPL7P23, TMEM130, ZDHHC15, CD46, NACA2, DYNC1I1, HNRNPA1P25, OTUD6A, RPL7P47, OVCH2, GGT6, RPL7P13, RP11-684B2.3, IGLVV-66, RP11-627K11.1, GAPDHP64, RPS26P13, TBC1D19, PCDH15, TPRG1, AC112220.2,
SMU1, RPS12P15, EPHX2, DELEC1, AC240274.1, KIR3DX1, LRRC74B, PLA2G4C, RP11-777J24.1, C1orf105, DSTNP2, RPL7P48, IGLVI-38, PTK6, RPS26P6, RPS26P3, CHD1L, PANK1, PNMA8A, RPS3AP5, FMO3, RP13-258O15.1, TMED4, RP4-552O12.1, RP11-713H12.2,
SPDYE2, PABPC1P2, HTN3, KRT26, PGAP3, SPMIP2, IGHVIII-47-1, RP11-254G11.1, SH3BGRL2, LIPG, ZSWIM7, EEF1A1P11, RPL7P50, TLCD2, RP11-24H1.1, NPM1P30, RPS2P4, CHRNA6, GRIN3A, ZG16, ZBP1, UBOX5, RPSAP55, AC109486.1, HERC2P8,
RP11-2H8.4, RP11-778D9.4, PCDHGA1, RPL23AP82, RPL18AP3, RIPK2, RP11-9D8.1, ATP6V1D, RPS3AP26, AC079250.1, DDX11L10, RPL4P5, RP11-151F5.2, MALRD1, FAM171B, RP11-163E9.1, TCF23, CFAP74, GALR1, BKGD, PABPC1L2A, RPL7P6, RPS26P11, CTDSPL, GPR155
